Organism: Homo sapiens
Source: ChEA3 tissue library, fibroblast
Content: genes co-expressed with the factor in samples of this tissue

Co-expressed genes (300):
SNAP25 KIF5C NCAM2 GPRIN3 CYFIP2 DUSP8 TTBK1 DLX2 ADGRB3 DUSP26 DLX1 KIDINS220 SNAP91 DCLK1 SLC4A10 CRY2 GRM5 KRTAP5-2 CNTN1 GRIA2 R3HDM2P1 CSRNP3 BCL2L1 MAP3K10 SCAMP5
OLFM3 PCSK1N CLCN4 MYT1L ADGRB2 ATRNL1 NCOA1 CLASP2 SLC23A2 NRSN1 TRIM9 PODXL2 FOXK1 RIMBP2 CPE BRINP1 APBB1 RRAGD ATP6V0E2 MTCL3 LRP1B IGF1 DTX3 KBTBD11 PIK3R1
AC012078.2 CHST11 GPC5 COL25A1 XPR1 NRXN2 CAMK4 BRSK1 TMOD2 ROBO1 THSD7A PSD UBC HERC1 SUSD4 CEP85L FAT3 EGF SCRT1 ABCD2 CPNE4 SLC22A17 PEG10 STMN4 TRIL
BRINP3 BRINP2 NSG2 NBEA EFNA3 ITM2A SBF2 RUFY3 NBL1 SPTBN1 MATR3 FBXL21P KRTAP5-1 DOCK3 APC DLG2 BIRC6 HLF MYH15 PITPNM1 PPM1L KIF1A HS6ST3 FAM171A2 ITPR1
PPFIA2 TMEM100 POU2AF3 MEI4 GTPBP1 CA11 OR7K1P FOXO6 DDX24 LMTK3 NCAM1 CNTN5 SYT1 NAP1L2 SYP PTH FAM13C ZNF609 ATP6V0A1 PPARGC1A CDK5R2 CCNL2P1 IRF2BP1 LMTK2 SYNE1
ENHO SLC8A3 SBF1 FBXO21 IGFBP2 RELL2 RABEP1 SLAIN1 ASTN1 LIN7A PRSS12 FBXW7 RAB3A TET2 ATP6V1G2 PNOC BLTP1 DNM3 AC009014.3 PCDHAC1 CPLX1 RAPGEF4 ADGRL1 RRM2B RORA
KIAA0513 KDM5B PPP2R1A RP11-3L10.2 CCSER1 HAND2 ATP8A1 KIF1B ZDHHC11B LRRC4B PCLO PKIA SRGAP3 CYP26A1 UBR5 AEN ASCL5 SCARA5 DICER1 TXLNB LNX1 ARHGAP20 RIMS1 SECISBP2L SEPTIN3
SPG11 ANK2 HSPA4L CLTC KIFAP3 SPTAN1 GOLGA2P7 CALM3 ATP2B3 RALGAPA1 CDS2 DHRS3 MAP2 EXOC4 TUB RLF THRA VPS13D SCAF8 KCNJ4 HIVEP2 NCDN INSYN1 FKBP8 DYNC1I1
HLA-B HR SF3B1 SYT11 APLP1 OXCT1 GASK1B POU2AF2 CDR1 ABHD8 NR1D1 NRXN1 SMIM10L2B LNPEP ZC3H6 GDF11 ZFR SLC7A14 HOXA9 PLEKHH3 MGA NGRN FBXL5 VPS41 TMEM229B
REV3L BMF ZFAT DCLK2 PDE3A GSR ZNF776 KALRN CACNA1I GUCY1A2 ENPP5 SFPQ RLIM SESN3 PPP2R2B ZNF385D BRSK2 ZDBF2 SCD5 HOXA10 ZNF274 OR11M1P MEF2C CNTFR SCN2A
TBC1D9 GPR149 HECTD4 PLCXD2 ATF4 HLA-A ASPNAT RXFP3 NME8 AMBN SIAH3 KDM5C CAND1 RMND5A CTNNB1 VOPP1 ZNF91 TSHZ2 LRP3 AKAP8L WDFY3 ZBTB4 COX6A1 RANBP2 LRFN2
OGDHL ASH1L SPAG6 CSN1S1 CHD8 PDE4DIP VSTM2L LMO1 TCF20 CYP26B1 SCG2 ATP5F1B RALYL GAP43 ALKBH5 DHX30 DOK6 SNN RANBP3L MIA3 SNPH DUX4L8 LSAMP MGAT4C PPP1R37

Transcription factor: RARB (retinoic acid receptor beta)
